Organism: Homo sapiens
Source: miEAA, miRPathDB GO Molecular function mature

microRNAs (1):
hsa-miR-1-3p

microRNA set: U2 snRNA binding
